Gene set: Richter syndrome
Species: Homo sapiens
Database: Enrichr library Rare Diseases GeneRIF Gene Lists
Set type: genes associated with a disease
Resource: https://www.ncbi.nlm.nih.gov/gene/about-generif

Genes (39):
ABCB4, AR, BMI1, CCL22, CCR5, CD38, CFH, CFHR1, CFHR3, CHI3L1, CPEB1, CREBBP, EHMT1, FBN1, FGA, FGB, FGF21, FGG, FMR1, FNDC5, GATA2, GRIN2B, HCRT, HOXA5, HTR1B,
ITGA4, MT-ATP6, MYC, NFATC1, NOTCH1, PNPT1, PRKAR1A, RUNX1, SCN5A, SDHC, SHOX, TBK1, TCF3, TP53
